Organism: Homo sapiens
Source: Harmonizome dataset GeneSigDB Published Gene Signatures
Set type: PubMedID
Association: gene-PubMedID associations by PubMedID of publication reporting gene signature
Measurement: association by data aggregation

Genes (318):
MMP19, PSMA3, CTDSPL, RPL18, ROR2, IFNAR2, PAICS, TIMM17A, SPEG, GLO1, DFFA, PLAUR, SDHC, GPSM1, CETN3, ATP6V1C1, GDF5, DKC1, IQGAP2, FLII, EREG, FZD5, PDZD2, PSAP, XPNPEP1,
ERP29, PLK4, RPL28, FDPS, ACADM, NNMT, MAP3K4, TXNDC9, AFAP1, COCH, CTBP1, RBM34, MEN1, RND3, CLN3, MCRS1, ANXA7, RREB1, HCCS, POLR2E, CETN2, MED22, CD8A, CKS1B, JCHAIN,
UBE2E1, KRT6B, SCARB1, QSOX1, PTOV1, WEE1, AP1G1, SLC31A2, DPM1, CHN2, NOMO3, NDUFA13, FIBP, MMP2, UBL4A, MYEF2, LTA4H, EFNB2, PYROXD1, HNRNPF, FCMR, BGLAP, GNL1, CUL2, PDAP1,
PRKCSH, ANKRD1, NONO, ITGB7, TYROBP, CASP8, GBA2, UBE2L3, HGF, APBB2, EEF2, TOPORS, PAK2, CLDN10, CDC27, IL33R, CD40, GSTM4, COG2, SLC7A5, ECE1, KCNQ2, BRME1, BAMBI, COL8A1,
HLA-C, NFIL3, MVP, GRB7, ACAP2, C1QB, SRSF9, INPP1, ATP5F1C, TNFAIP1, HSD11B2, LRRFIP1, BLVRA, FN1, RPS16, AKAP10, DLEU1, HLA-DOB, SRSF1, ERBB4, GMPS, BPGM, BGN, ATP5F1B, N4BP2L2,
HMGN3, CALR, PER1, SERPINF2, LRRC17, WAS, EDNRB, ADNP, ENC1, BCL2A1, BMP2, RPS23, MSLN, DSC2, RHOC, GSTO1, AKAP12, SURF1, RFC3, GALE, PICALM, PEX13, CD68, MGAT2, SNCG,
PSMB10, WASF3, RPS6KA3, LSP1, POLR2J, VEGFC, NINJ1, FOLR2, UVRAG, UNC13B, TSN, PLEC, ACSM3, CYTIP, SDHA, POLR2G, DSG2, MAPKAPK2, PPP6C, TIMP1, GDF15, NMT1, SNRNP27, GFRA2, SOX3,
MFAP4, EPHB1, NBPF20, TAPBP, STAG2, TCEAL1, CARS1, SLN, CBLB, MYO18A, ANXA11, CSF1R, XDH, IFI30, RFC5, ARHGDIG, MED7, ATP5PF, IFRD1, ZNF24, TEK, NCF4, TMBIM6, NEDD4, CSE1L,
USP15, KLK6, SEPTIN8, RAD51D, RPL13A, PMS1, PABPC4, S100A11, MME, ZNF282, DCN, MED13, USO1, RIT1, ATP5MC1, KIF5B, DMTN, DNTTIP2, ARHGEF7, CDC123, FCGR3A, MPHOSPH6, ANKRD46, CKMT1A, ZBTB43,
HDAC2, PLP2, UBE2N, DHCR24, HSD3B1, DYRK4, PLCB2, HSF2, AHCY, UCK1, DVL1, GUSB, RLF, PRCC, THBS1, HLA-DRA, NOP16, CNTD1, LOXL1, PSEN1, CASP4, CLDN5, HLA-DQA1, SMAD4, PLTP,
DAP, TSC22D3, SF1, VEGFB, SRGN, PIK3CD, ARF3, ADAR, SNX2, PFDN4, ZER1, UQCRFS1, TP53BP1, SCP2, HNRNPU, CNP, MIA3, ARF1, PFKM, USP6NL, PLIN3, PSMC4, AKR1C3, LPIN1, NDRG1,
PLXNA3, PCP4, FARSA, ACVR1B, ITSN2, CD99L2, HLA-DPA1, ANAPC7, EFNB3, ALOX5, SUPT5H, DAB2, ITGB5, ZNF175, HLA-DPB1, TFAP4, PHKB, RAB31, DCK, CDK2AP1, GLG1, THOC1, ARL1, PYGL, AAMP,
TFDP2, TNNT3, IDS, MLX, MORC3, UMPS, WIPF1, PCDHGC3, BCHE, PRL, MPP1, PRXL2B, AMFR, MTX1, TOM1L1, HLA-DRB3, LIG4, PCBD1

Gene set: 15492233-TableS1
Study: PMID:15492233
Link: http://genesigdb.org/genesigdb/signaturedetail.jsp?signatureId=15492233-TableS1
